Organism: Saccharomyces cerevisiae S288C
Source: Saccharomyces Genome Database phenotype annotations

Genes whose perturbation gives this phenotype (5):
- ACS2 (acetate--CoA ligase ACS2): null, classical genetics PMID:18689527
- FUM1 (fumarase FUM1): null, classical genetics PMID:1587456
- PET9 (ADP/ATP carrier protein PET9): null, homozygous diploid PMID:4232013
- PGK1 (phosphoglycerate kinase): null, classical genetics PMID:400791
- TPS1 (alpha,alpha-trehalose-phosphate synthase (UDP-forming) TPS1): null, classical genetics, glycerol-containing (325mM), highly sensitive to low concentrations of glucose due to hyperactive glucose influx; deletion of hxt PMID:39239276

Phenotype: utilization of carbon source: decreased (glucose)
Parent terms: is a utilization of carbon source: decreased
